Organism: Homo sapiens
Source: miEAA, miRPathDB GO Biological process mature

microRNAs (1):
- hsa-miR-203a-3p

microRNA set: negative regulation of voltage-gated potassium channel activity
